# Lymphoid cells in Kidney

Organism: Homo sapiens
Source: Enrichr library Descartes Cell Types and Tissue 2021
Set type: marker genes of a cell type
Resource: https://descartes.brotmanbaty.org/bbi/human-gene-expression-during-development/

Genes (260):
ACAP1, ADA, ADAD1, ALDH3A1, ANGPTL5, AOX2P, AOX3P, APOBEC3G, ARPP21, ASNSP1, ATP13A4, ATP1A3, BAAT, BACH2, BAK1, BCAR4, BCL11B, BICDL1, BLK, BMS1P8, BRD7P2, C16orf54, CABP5, CACNA1C-AS2, CARMIL2,
CASP16P, CBX3P9, CCDC141, CCDC190, CCDC63, CCL5, CCR6, CCR7, CD160, CD19, CD2, CD247, CD27, CD3D, CD3E, CD3G, CD5, CD52, CD69, CD7, CD79A, CD79B, CD8A, CDHR1, CHI3L2,
CLIC3, CNR2, CPA3, CR2, CRIP1, CRTAM, CST7, CTSW, CXCR4, CXCR5, CYP2E1, DDTL, DENND2D, DGKA, DNTT, DOC2GP, DTHD1, DUSP2, DUSP26, EOMES, ERVH48-1, F11, FAM209B, FCMR, FCRL1,
FCRL2, FCRL3, FCRL5, FCRL6, FLT3LG, FOXP3, FUNDC2P2, FUT2BP, GFI1, GK-AS1, GOLGA7B, GPA33, GPR171, GPR18, GPR55, GPR68, GZMA, GZMK, GZMM, HASPIN, HAUS6P1, HEATR9, HLA-DOB, HLA-F, HPD,
ICOS, IFNG, IFNG-AS1, IGHD, IGKC, IGLL1, IKBKE, IKZF3, IL12RB2, IL21R, IL2RA, IL2RB, IL2RG, IL7R, INSL3, ISG20, ITGB1BP2, ITK, JAKMIP1, JAZF1-AS1, KCNQ5, KCNQ5-IT1, KLRB1, KLRC1, KLRC2,
KLRC3, KLRC4-KLRK1, KLRF1, KLRK1, KRT18P61, LAX1, LCK, LIM2, LINC00426, LINC00861, LINC00942, LINC01550, LINC01553, LINC01588, LIPF, LRRN3, LTA, LTB, LY9, MATK, MIOX, MIR4292, MS4A1, MT1X, MTND2P32,
MYADML2, MYCBP2-AS2, MYO1G, MYOM2, NCR1, NCR3, NELL2, NIBAN3, NKG7, NKX3-1, P2RX5, P2RY10, PARD6A, PAX5, PAX6, PBXIP1, PLAAT4, PLEKHF1, POU2AF1, PRDM14, PRF1, PRKX-AS1, PRTN3, PTPN22, PTPRCAP,
PYHIN1, RAG1, RAG2, RASD1, RASGRP1, RHOH, RN7SL47P, RN7SL49P, RN7SL500P, RN7SL743P, RN7SL794P, RNFT1P3, RNU4-50P, RNU5F-1, RNU6-118P, RNU6-1231P, RNU6-433P, RPL12P1, RPL13AP6, RPL14P5, RPL15P18, RPL21P75, RPL6P25, RPLP0P6, RPS2P45,
RUNX3, S1PR4, S1PR5, SAMD3, SASH3, SCARNA21, SCML4, SCN3A, SEPTIN1, SETP14, SH2D1A, SH2D1B, SH2D2A, SH2D4B, SHISAL2A, SIRPG, SIT1, SKAP1, SLAMF1, SLAMF6, SLC22A1, SLC22A9, SLFN12L, SLFN5, SNORA81,
SNOU13, SPATA41, STK17A, SUN2, TAL2, TBL1XR1-AS1, TBX21, TCF7, TCL1A, TERT, TESPA1, THEMIS, TIGIT, TKTL1, TMIGD2, TNFRSF18, TNFSF14, TNFSF4, TNIP3, TRAC, TRAPPC14, TRAT1, TRBC2, TRDC, TTC16,
TTN, VPREB1, VPREB3, WDR7-OT1, XCL1, Y RNA, ZAP70, ZNF101, ZNF319, ZNF831
